Splat_371, allen brain
Homo sapiens, Human Reference Atlas ASCT+B tables

Located in: midbrain (mesencephalon)
Organ: allen brain
References: Siletti, Kimberly et al. 2022. "Transcriptomic diversity of cell types across the adult human brain." bioRxiv. https://doi.org/10.1101/2022.10.12.511898; https://doi.org/10.1101/2022.10.12.511898

Gene markers (3):
BNC2, CPA6, NPSR1
